positive regulation of response to oxidative stress
Pseudomonas aeruginosa PAO1, Gene Ontology annotations

Any process that activates or increases the frequency, rate or extent of response to oxidative stress.

Identifier: GO:1902884
Synonyms: up regulation of response to oxidative stress; up-regulation of response to oxidative stress; upregulation of response to oxidative stress
Parent terms: is a positive regulation of response to stimulus; is a regulation of response to oxidative stress
Regulates: positively regulates response to oxidative stress
Aspect: biological process
Evidence codes: IMP mutant phenotype

Genes annotated directly (1):
- algU (RNA polymerase sigma factor AlgU): involved in, IMP PMID:7961422
